Organism: Bos taurus
Source: Gene Ontology annotations
Aspect: biological process
Evidence codes: IEA electronic annotation

Genes annotated directly (1):
- ABHD17A (abhydrolase domain containing 17A, depalmitoylase): involved in, IEA

GO term: negative regulation of skeletal muscle tissue regeneration
Any process that stops, prevents, or reduces the frequency, rate or extent of skeletal muscle regeneration.
Identifier: GO:0043417
Synonyms: down regulation of skeletal muscle regeneration; down-regulation of skeletal muscle regeneration; downregulation of skeletal muscle regeneration
Parent terms: is a regulation of skeletal muscle tissue regeneration; is a negative regulation of developmental growth; is a negative regulation of wound healing
Regulates: negatively regulates skeletal muscle tissue regeneration
